abnormal inner ear development
Mus musculus, Mouse Genome Informatics, Mammalian Phenotype annotations of single-gene genotypes

atypical initial production, differentiation, migration or maturation of the labyrinth, including the semicircular canals, vestibule and cochlea

Identifier: MP:0011238
Parent terms: is a abnormal inner ear morphology; is a abnormal ear development
Child terms with annotated genes: abnormal vestibular hair cell development (1); delayed inner ear development (6)

Genes whose perturbation gives this phenotype (7):
- Cachd1 (cache domain containing 1): Cachd1<tow>/Cachd1<tow> PMID:34388681; Cachd1<em1Kjn>/Cachd1<em1Kjn> PMID:34388681
- Chrd (chordin): Chrd<tm1Emdr>/Chrd<tm1Emdr> PMID:10688202
- Gli3 (GLI-Kruppel family member GLI3): Gli3<Xt>/Gli3<Xt> PMID:6049666
- Hspg2 (perlecan (heparan sulfate proteoglycan 2)): Hspg2<tm1Ref>/Hspg2<tm1Ref> PMID:10579729
- Pax2 (paired box 2): Pax2<1Neu>/Pax2<1Neu> PMID:8943028
- Rubie (RNA upstream of Bmp4 expressed in inner ear): Rubie<SWR-J>/Rubie<SWR-J> PMID:22253730
- Wt (waltzer-type): Wt/Wt PMID:5814491

Further genes annotated to more specific terms (7):
Duox2, Gata3, Igf1, Pax8, Pou4f3, Thrb, Tpo
